# exopolyphosphatase activity

Organism: Pseudomonas aeruginosa PAO1
Source: Gene Ontology annotations
Aspect: molecular function
Evidence codes: EXP inferred from experiment; IBA biological aspect of ancestor; IDA direct assay; IEA electronic annotation

Catalysis of the reaction: polyphosphate(n) + H2O = polyphosphate(n-1) + phosphate.

Genes annotated directly (2):
- surE (5'-nucleotidase SurE): enables, IBA
- ppx (exopolyphosphatase): enables, IDA PMID:10382967; EXP PMID:26576296; IEA; IBA

Identifier: GO:0004309
Parent terms: is a pyrophosphatase activity
